microRNA set: calcitonin gene-related peptide receptor activity (GO:0001635)
Species: Homo sapiens
Database: miEAA, GO Annotations indirect mature

microRNAs (11):
hsa-miR-124-3p, hsa-miR-29a-3p, hsa-miR-4424, hsa-miR-4668-3p, hsa-miR-4698, hsa-miR-4735-5p, hsa-miR-4760-3p, hsa-miR-520a-5p, hsa-miR-525-5p, hsa-miR-548c-3p, hsa-miR-8063
